Relations of Homo sapiens TOE1 in curated interaction databases, through Pathway Commons

TOE1 interacts with ABCF3 (IntAct/BioGRID/HPRD) [PMID 16169070]; AGGF1 (IntAct/BioGRID) [PMID 22365833]; AP2A1 (IntAct/HPRD) [PMID 16169070]; APLP1 (IntAct/BioGRID/HPRD) [PMID 16169070]; APP (IntAct) [PMID 32814053]; ATF1 (BioGRID) [PMID 29884807]; ATG16L1 (BioGRID) [PMID 30196744]; CA12 (IntAct/HPRD) [PMID 16169070]; CAND1 (IntAct/BioGRID) [PMID 21145461]; CCDC22 (IntAct/BioGRID) [PMID 26496610]; CD2BP2 (BioGRID) [PMID 28561026]; CIAO1 (BioGRID) [PMID 23891004]; CIT (BioGRID) [PMID 31586073]; CLCN2 (IntAct/BioGRID) [PMID 26496610]; CPSF6 (BioGRID) [PMID 35271311]; CUL3 (IntAct/BioGRID) [PMID 21145461]; DDRGK1 (BioGRID) [PMID 32807901]; DNAJA2 (IntAct) [PMID 16169070]; DOT1L (BioGRID) [PMID 35850772]; EFTUD2 (BioGRID) [PMID 28515276]; EIF2S1 (BioGRID) [PMID 26344197]; EP300 (BioGRID) [PMID 33742100]; ESR1 (IntAct/BioGRID) [PMID 31527615]; ESR2 (BioGRID) [PMID 29509190]; EWSR1 (BioGRID) [PMID 29884807].
TOE1 interacts with EZH2 (BioGRID) [PMID 27634302]; FGF17 (BioGRID) [PMID 33961781]; FUS (BioGRID) [PMID 29884807]; GABARAP (IntAct) [PMID 20562859]; H1-1 (IntAct/BioGRID) [PMID 26186194, 28514442, 33961781]; H1-3 (BioGRID) [PMID 33961781]; H1-4 (IntAct/BioGRID) [PMID 28514442, 33961781]; H1-5 (BioGRID) [PMID 33961781]; H1-6 (IntAct/BioGRID) [PMID 28514442, 33961781]; H1-7 (BioGRID) [PMID 33961781]; H2AB2 (BioGRID) [PMID 33961781]; H2AB3 (BioGRID) [PMID 33961781]; H2AC11 (BioGRID) [PMID 33961781]; H2AC13 (BioGRID) [PMID 33961781]; H2AC15 (BioGRID) [PMID 33961781]; H2AC16 (BioGRID) [PMID 33961781]; H2AC17 (BioGRID) [PMID 33961781]; HDLBP (BioGRID) [PMID 36244648]; HNF4A (BIND) [PMID 14988562]; HNRNPF (IntAct/BioGRID) [PMID 22365833]; HULC (BioGRID) [PMID 32572027]; IFIT1 (IntAct/BioGRID) [PMID 21642987]; IFIT2 (IntAct/BioGRID) [PMID 21642987]; IK (IntAct/BioGRID) [PMID 22365833]; IL7R (BioGRID) [PMID 23151878].
TOE1 interacts with KRR1 (BioGRID) [PMID 33961781]; LARP7 (BioGRID) [PMID 33961781]; LIN28A (BioGRID) [PMID 33961781]; LLPH (BioGRID) [PMID 33961781]; LRRK2 (IntAct) [PMID 31046837]; LSM4 (IntAct/BioGRID) [PMID 22365833]; MAGEB2 (BioGRID) [PMID 33961781]; MEN1 (BioGRID) [PMID 35850772]; MYC (BioGRID) [PMID 29467282, 35013218, 36424410]; MYCN (BioGRID) [PMID 35013218]; NEIL1 (BioGRID) [PMID 33961781]; NIFK (BioGRID) [PMID 26186194]; NR2C2 (BioGRID) [PMID 30463901]; NSDHL (BioGRID) [PMID 35271311]; OGT (BioGRID) [PMID 32994395]; PARP1 (BioGRID) [PMID 35013556]; PIM2 (IntAct/BioGRID) [PMID 26496610]; PLEKHA4 (BioGRID) [PMID 31091453]; PNN (IntAct) [PMID 16169070]; PPP1CA (IntAct/BioGRID) [PMID 22365833]; PRCC (IntAct/BioGRID) [PMID 22365833]; PRKN (BioGRID) [PMID 35256949]; PRPF4 (IntAct/BioGRID) [PMID 26496610]; PRR3 (BioGRID) [PMID 33961781]; PYM1 (BioGRID) [PMID 22939629].
TOE1 interacts with RAB40C (IntAct/HPRD) [PMID 16169070]; RAD18 (BioGRID) [PMID 31076518]; RAF1 (BioGRID) [PMID 36244648]; RASA2 (BioGRID) [PMID 33961781]; RBM19 (BioGRID) [PMID 33961781]; RBM39 (IntAct/BioGRID) [PMID 22365833]; RBM8A (IntAct/BioGRID) [PMID 22365833]; RBMS2 (BioGRID) [PMID 33961781]; RHOA (BioGRID) [PMID 31871319]; RIOK1 (BioGRID) [PMID 21081503]; RNU11 (BioGRID) [PMID 15146077]; RPL19 (BioGRID) [PMID 33961781]; RPL23A (BioGRID) [PMID 33961781]; RPL23AP32 (BioGRID) [PMID 33961781]; RPL26 (BioGRID) [PMID 33961781]; RPL3 (BioGRID) [PMID 33961781]; RPL31 (BioGRID) [PMID 33961781]; RPL7A (BioGRID) [PMID 33961781]; RPS10 (BioGRID) [PMID 33961781]; RPS16 (BioGRID) [PMID 33961781]; RPS19 (BioGRID) [PMID 33961781]; RPS2 (IntAct/BioGRID) [PMID 26186194, 28514442, 33961781]; RPS3 (BioGRID) [PMID 33961781]; RPS3A (IntAct/BioGRID/HPRD) [PMID 16169070]; RPS9 (BioGRID) [PMID 33961781].
TOE1 interacts with SART3 (IntAct/BioGRID) [PMID 28514442, 33961781]; SERBP1 (BioGRID) [PMID 28695742]; SF1 (IntAct) [PMID 26420826]; SF3B2 (IntAct/BioGRID) [PMID 22365833]; SF3B3 (IntAct/BioGRID) [PMID 22365833]; SH3GL3 (IntAct/BioGRID/HPRD) [PMID 16169070]; SH3GLB1 (IntAct) [PMID 20562859]; SLC16A11 (IntAct) [PMID 28666119]; SLFN11 (BioGRID) [PMID 33863777]; SNRNP40 (BioGRID) [PMID 37689310]; SNRNP70 (IntAct/BioGRID) [PMID 28514442, 29802200, 33961781]; SNRPA (BioGRID) [PMID 35271311]; SNRPA1 (IntAct/BioGRID) [PMID 26186194, 28514442, 33961781]; SNRPB (BioGRID) [PMID 33961781, 35271311]; SNRPB2 (BioGRID) [PMID 33961781]; SNRPC (BioGRID) [PMID 33961781]; SNRPD3 (BioGRID) [PMID 33961781]; SNRPE (IntAct/BioGRID) [PMID 28514442, 33961781]; SNRPF (IntAct/BioGRID) [PMID 28514442, 33961781, 35271311]; SNRPG (BioGRID) [PMID 28514442, 33961781]; SNRPGP15 (IntAct) [PMID 28514442]; SNRPN (IntAct/BioGRID) [PMID 28514442, 33961781]; SNUPN (IntAct/BioGRID) [PMID 26186194, 28514442, 33961781]; SQSTM1 (IntAct/HPRD) [PMID 16169070]; SRPK2 (IntAct/BioGRID) [PMID 32707033].
TOE1 interacts with SRSF4 (BioGRID) [PMID 33961781]; SRSF6 (IntAct/BioGRID) [PMID 22365833]; STAU1 (BioGRID) [PMID 30948266]; SUMO1 (IntAct/BioGRID/HPRD) [PMID 16169070]; SURF6 (BioGRID) [PMID 33961781]; TAF15 (BioGRID) [PMID 29884807]; TP53 (IntAct) [PMID 19508870]; TRIM28 (BioGRID) [PMID 29955894]; TRIM67 (BioGRID) [PMID 36215168]; U2AF1 (IntAct/BioGRID) [PMID 22365833]; UBE2O (BioGRID) [PMID 36273042]; UNC13B (IntAct/HPRD) [PMID 16169070]; UTP23 (BioGRID) [PMID 33961781]; WDR77 (IntAct/BioGRID) [PMID 22365833]; WDR83 (IntAct/BioGRID) [PMID 22365833]; WWOX (BioGRID) [PMID 24550385]; WWP2 (BioGRID) [PMID 31048545]; YBX2 (BioGRID) [PMID 33961781]; ZBTB47 (BioGRID) [PMID 33961781]; ZNF346 (BioGRID) [PMID 33961781]; ZNF467 (BioGRID) [PMID 33961781]; ZNF668 (BioGRID) [PMID 33961781]; ZRANB1 (BioGRID) [PMID 35944360].
TOE1 is in a complex with PDCD7 (CORUM) [PMID 15146077]; PRKRIP1 (CORUM) [PMID 15146077]; SNRNP25 (CORUM) [PMID 15146077]; SNRNP35 (CORUM) [PMID 15146077]; SNRNP48 (CORUM) [PMID 15146077]; SNRPB (CORUM) [PMID 15146077]; SNRPD1 (CORUM) [PMID 15146077]; SNRPD2 (CORUM) [PMID 15146077]; SNRPD3 (CORUM) [PMID 15146077]; SNRPE (CORUM) [PMID 15146077]; SNRPF (CORUM) [PMID 15146077]; SNRPG (CORUM) [PMID 15146077]; SRSF7 (CORUM) [PMID 15146077]; YBX1 (CORUM) [PMID 15146077].